Organism: Mus musculus
Source: Mouse Genome Informatics, Mammalian Phenotype annotations of single-gene genotypes

Genes whose perturbation gives this phenotype (4):
- Dlx5 (distal-less homeobox 5): Dlx5<tm1Jlr>/Dlx5<tm1Jlr> PMID:10433912
- Gab1 (growth factor receptor bound protein 2-associated protein 1): Gab1<tm1Wbm>/Gab1<tm1Wbm> PMID:16166380
- Gsc (goosecoid homeobox): Gsc<tm1Pgr>/Gsc<tm1Pgr> PMID:7555718
- Met (met proto-oncogene, receptor tyrosine kinase): Met<tm1Cbm>/Met<tm1Cbm> PMID:7651534

Phenotype: abnormal intrinsic tongue muscle morphology
any structural anomaly of any of the four paired muscles that originate and insert within the tongue, running along its length; these muscles alter the shape of the tongue by lengthening and shortening it, curling and uncurling its apex and edges, and flattening and rounding its surface; they include the superior longitudinal muscle, the inferior longitudinal muscle, the vertical muscle, and the transverse muscle
Identifier: MP:0030208
Synonyms: abnormal intrinsic lingual muscle morphology
Parent terms: is a abnormal tongue muscle morphology
